Organism: Homo sapiens
Source: miEAA, NPInter mature

microRNAs (2):
hsa-miR-25-3p, hsa-miR-346

microRNA set: XPC
